Organism: Homo sapiens
Source: Enrichr library BioPlex 2017
Set type: proteins that physically interact with the named protein or belong to its complex
Resource: http://bioplex.hms.harvard.edu/

Genes (17):
- APLNR (apelin receptor)
- B3GNT1
- C3AR1 (complement C3a receptor 1)
- FPR2 (formyl peptide receptor 2)
- IPPK (inositol-pentakisphosphate 2-kinase)
- LPAR1 (lysophosphatidic acid receptor 1)
- SLC18A1 (solute carrier family 18 member A1)
- SLC1A1 (solute carrier family 1 member 1)
- SLC1A5 (solute carrier family 1 member 5)
- SLC2A12 (solute carrier family 2 member 12)
- SLC39A4 (solute carrier family 39 member 4)
- SLC6A15 (solute carrier family 6 member 15)
- SPPL2B (signal peptide peptidase like 2B)
- TACR1 (tachykinin receptor 1)
- VIPR1 (vasoactive intestinal peptide receptor 1)
- VIPR2 (vasoactive intestinal peptide receptor 2)
- VTN (vitronectin)

Set: PTPLB
